# PMC3499189 F3

Organism: Homo sapiens
Source: Enrichr library PFOCR Pathways 2023
Set type: genes read from a pathway figure of a published paper
Resource: https://pfocr.wikipathways.org/

Genes (9):
- TSC2 (TSC complex subunit 2)
- PDK1 (pyruvate dehydrogenase kinase 1)
- LAT (linker for activation of T cells)
- RHEB (Ras homolog, mTORC1 binding)
- TSC1 (TSC complex subunit 1)
- PTEN (phosphatase and tensin homolog)
- IGF1R (insulin like growth factor 1 receptor)
- IRS1 (insulin receptor substrate 1)
- IGF1 (insulin like growth factor 1)

Study: PMC3499189
